MYBL2-22936984-MESC-MOUSE
Mus musculus (genes given as human orthologs), Harmonizome dataset ChEA Transcription Factor Binding Site Profiles

Study: PMID:22936984
Set type: transcription factor binding site profile
Association: gene-transcription factor binding site profile associations from low-throughput or high-throughput transcription factor functional studies
Measurement: association by data aggregation

Genes (1963):
ZNF143, GID8, KIF2C, NKIRAS2, SPC25, ACP7, DMTF1, GHRL, LIG3, SELENOH, CCDC77, CALU, DNM1L, H2AZ2, ZNF704, KCTD13, ZBTB7B, ATF7IP, ARID1A, AFF1, NPAS2, MED19, PDCL, MLC1, NAA50,
IDH1, FLT3LG, SMC4, H3C11, EIF1AX, NAT14, H4C9, ADAT1, EFCAB11, CRBN, NIPBL, RBM25, LASP1, JARID2, ILF3, SF3B3, SHMT1, TRMT10A, MRPL24, STK38, PCDHGA10, TARS1, HBEGF, RELT, AURKA,
WEE1, MIR301A, RIF1, ACTR3, INPP5F, EFNB3, KMT5C, MOBP, ZFR, CENPH, PPP2R2A, RCC1, CCDC6, EPM2AIP1, TMEM131, H1-4, LRRC2, MXD4, TIGD3, POLR2K, LRP1, PROCR, SIX2, SPRED2, AIRIM,
FBXO16, H2BC13, MLLT11, GANAB, TNPO1, H2AC8, ARHGAP11A, GPBP1L1, CCT3, CCR4, JSRP1, SLC10A1, ATAT1, RAMP2, PMEPA1, MPL, ADAM23, TFDP1, TRM-CAT4-3, PCDHGB3, H4C1, PAX5, GCLM, HELLS, MADD,
SYNGAP1, MDN1, TRNAA-UGC, FBXO15, GEMIN6, PSRC1, SMC6, RBMX, FZR1, CHFR, GEN1, ZNF219, SLC17A9, MRPS18B, MOV10L1, TRAPPC14, MAP2K7, IFT52, RPS21, USP3, APOE, GOLT1B, NNAT, CYP51A1, ZNF585A,
RMP64, CKS2, RPS25, KIF23, TMEM253, GDPD1, RPL31, UPB1, PDE4C, GANC, RPS24, COPS7A, ASTE1, TSR2, PUS10, KAT6B, TMEM97, H4C8, YTHDC2, NSMAF, GGT7, GART, MTF2, PSMB3, SNORD34,
ZEB2, ALG3, HSD17B6, BRD8, POLA2, CFAP43, PBRM1, MIR25, SVIL, TBL2, SACK1D, CCNG1, PCBP1, ZFYVE26, GARRE1, NKX3-2, METTL17, TRIR, H2BC9, UCK2, HSP90B1, MECOM, ZC2HC1C, ATP11B, CBFA2T2,
AGGF1, PHF5A, HOXD12, FEM1C, COX6B2, MED1, MTSS1, STOML1, STARD4, PCDHGA11, UBP1, ANXA5, ZNF184, USP2, HNRNPUL1, CAST, DHX36, IGK, SON, SMIM15, SRRT, TRNAD-GUC, DENND1B, KCNK9, CUX1,
MARS1, UBL4A, CCDC157, OGT, CLTC, DCLRE1C, COASY, PCGF2, AP1S1, CCNL1, KRT19, ANLN, PLA2G6, LAMTOR3, CPSF4L, TRNAY-GUA, RNU11, NPM1, SKA2, HEMK1, C4orf36, HEATR6, SPRED1, WDR12, CHMP5,
SMTNL1, NUP85, BCL2L11, KMT5A, MARS2, CNPPD1, CDK6, TUBB2B, H3C10, BEST1, ZIC1, SNX11, HES7, RPL41, POLR1A, FAM78B, MYO9A, SYNPO2L, PSMG2, KCNA7, CNOT6L, GNAS-AS1, FOXC1, ALKBH2, BIRC6,
SNRNP48, NDC80, AKAP1, FGR, TSGA10, TRNAS-GCU, EMP3, SLC25A15, KARS1, NOP58, SLC25A45, TUBB, PTCD3, BCAR1, HINT1, FBXL22, HS3ST6, CKS1B, MED29, CHSY1, RMND1, DROSHA, NAA25, WWOX, FIG4,
CSDE1, RUMY1, SPINT2, PLEKHG2, AURKAIP1, RAB1A, DCAF8, TBX1, FIRRM, YWHAG, PPP2R3C, MYBPHL, PNPLA6, SPSB1, TXNDC11, CHD7, PTGES2, NID2, BCL11A, ALOXE3, CBX1, GRIN3B, KNL1, PIM1, GAL3ST4,
CAPRIN2, TAF6L, DOHH, LOC100507656, NCAPH2, KATNAL2, BRAT1, ANKRD60, SMG5, BMERB1, WDR74, GARIN5B, SELENOV, RPL3, ALG14, GOLGA7, TRNAR-CCU, KIF20A, DDX39A, HOXD9, ARHGEF17, CBX5, SASS6, MIEF2, PKM,
CENATAC, RPL24, PRPF39, H2AX, MANBAL, TMEM170A, JPH2, CDIN1, AGRP, CDC26, NSUN4, SLC9A8, HEMK2, GTF2B, GTPBP10, FKBP7, CUBN, CDK12, ARPC5L, BUB1B, SMPD4, QRICH2, ARL6IP6, UIMC1, CEP76,
MVB12A, SUPT6H, LHX9, MCOLN1, NDUFA6, PLCD4, BORCS6, PRDX1, VPREB1, BAZ1B, HIF3A, SNORD33, ABCC4, XPO5, ESX1, KMT2C, LMTK1, DBI, SIAH2, RNF6, MAT2A, POLR2G, TXLNA, PDE6A, TXNDC12,
VWA1, FBXO43, HYPK, ANO8, RESF1, HDGF, DIS3, NDUFS6, SFPQ, NOP2, NMRAL1, PCDHGA7, MIR484, EID2, ANAPC10, SAE1, MBOAT1, PLEKHG3, WDR4, TRNAW-CCA, GNA15, KIF15, GRHL2, LRRC8D, CHMP3,
SLC39A2, ARMH3, TRIM68, NAA80, HNRNPA2B1, NAGA, OGN, MEX3C, CDC20, CNBP, SIAE, CDC42EP4, PDLIM1, ORMDL2, TBL1XR1, TUBB4B, RNASEH1, TMEM161B, ELF1, ARL2, NKX2-3, ARRDC3, ACP6, NUP107, PISD,
PARP4, ZDHHC5, LRWD1, SDF2, SEC24C, DSP, MYBL2, MIX23, IFITM3, TIPRL, H2BC21, TUBA1B, ATG16L1, RPRD2, NFKBIE, CHRNB1, CETN3, AP2B1, SLC7A3, ZNF397, NREP, SF3A1, RAB34, CNTROB, DNAJC10,
PDCD11, EIF4A2, FAM216A, IER5, MED26, LUZP1, PIGQ, HIP1R, SGO1, RNF4, LMF2, VEGFB, ATG7, ENPP3, KDM4C, HSP90AA1, ZIC2, NUP58, SHB, LAMB2, RAI14, BRD2, C7orf25, BLOC1S5, SRM,
FAM53C, RAN, JAM2, LMBRD2, IFT80, ZDHHC4, PRPSAP1, DPAGT1, IGF2BP1, LIPT1, PKD1L3, GTSE1, PNLDC1, ADIPOR2, DVL2, ABCA1, PAN2, TOP2A, MEIS1, EMC4, SLC22A20P, STAT6, MIEN1, RSRC2, TMEM143,
RSU1, OIP5, PNISR, CD68, SULT2B1, KIF22, TRNAV-AAC, TIMCC, LRRIQ1, SUGCT, CCND1, TERF1, METTL18, DRC9, WSB2, PCNP, MRPS21, SMG8, HOXA3, BRD4, SERTAD2, TAF13, IVNS1ABP, TRIT1, MIR93,
AP2A1, TPX2, EXOSC5, SALL1, ID1, ZIC5, C11orf52, OSBPL5, CSTF1, ADRB3, TRAPPC4, SALL2, MFSD8, AUTS2, RFWD3, CSPP1, AIMP2, KIF11, CRTAP, TRNAG-GCC, ZMYM1, RHEB, RAB5A, L1TD1, NEUROD1,
CASP8AP2, ARHGEF39, COL27A1, MYNN, RRM1, LAMA1, H4C2, H2AC11, PPP1R14A, HMBS, DLL3, CRIPTO, MFRP, HAS2, AGAP2, WDR38, FZD5, FOXN2, RUNX2, IL23A, IBTK, TRIP6, LMBR1, FKBP10, HOXA9,
PCNA, ZFPM2, RPS23, NPAS3, MPDU1, GALNT4, WNK4, KCNAB3, FAU, RDH11, SWSAP1, TM7SF3, YIPF6, CPPED1, UBR5, PDE4A, DPPA2, RPS9, DNAAF10, CHCHD4, INSIG1, PXN, HOXD11, MYL12A, CCDC28B,
ECT2, LMLN, TRNAS-AGA, KLF6, LEFTY2, CLPTM1, PSMD5, NOPCHAP1, H2AZ1, ACSS2, RPS12, PYCR2, RNF31, H4C6, DBNL, TSC22D2, ENTPD3, GNL3L, UBALD1, MAX, PHF1, SRGAP2, PCDHGB7, IKZF3, ARL6,
AXIN2, GPN3, POLR1F, CTC1, TRIM13, DMRTA2, MAPKBP1, RUBCN, HNRNPH1, PML, DPF2, TCF4, MINDY1, PPM1M, HMX2, BRK1, KIAA1143, ATP5F1B, BARHL1, NUSAP1, RMI2, SLC49A4, AIFM1, DNAH2, GLG1,
CDK5RAP2, PLAA, RASA4, TK1, FANCM, C14orf119, CENPE, CUL5, SKP2, PPM1D, ZNF628, GCM1, GABPB2, SEPHS1, FAM216B, KLF9, DECR1, MMAB, WDR82, SNORD61, SEC23IP, LIPH, KCNJ4, HSD17B1, UBALD2,
CDK8, ANP32E, GCN1, H3-3B, UBE2M, PIF1, HMMR, TICRR, HACD2, SPSB2, TRNAE-CUC, GSTA4, SFN, KIF3B, SUCLG1, BTF3L4, APBB2, ZFP36, EIF4A1, DSCR8, MZT1, IRF2, TRIM28, TOMM40, EOMES,
PPIA, CEP57L1, HSP90AB1, CMC1, RNASE4, H3C1, DHRS3, ZFP57, CACHD1, DARS2, SFR1, PGS1, PAIP2B, ATP6V0D1, UBE2L3, MED15, FKBP14, PERP, CKAP2L, BCAS2, ATL3, CADM4, TXNL4A, SGO2, DIDO1,
AXL, PMS2, POLD2, PDLIM2, EED, KCNJ10, CAPS2, UBR3, ZNF207, BTK, TAF12, EPOR, H2AC14, RC3H2, PIKFYVE, SFRP1, TUT1, CHRNA9, ZNF471, FAM162A, ZIC4, NXT2, RABEPK, NR5A1, UTP4,
NR2F1, C17orf75, WDR37, UBAP2L, POLR3A, RHOA, PCDH19, RAD17, PRDM14, MIF, SETX, RPL35, DDX19B, TTC9B, HAUS1, MPND, KDM8, FANCG, SFMBT2, ASF1B, PEF1, NDUFAF2, MED21, ACTR10, HDAC6,
ZNF3, AFTPH, WBP2, TMX2, THAP11, PNPLA7, MGAT1, HMGB2, PDCD5, LARGE1, CLDN14, RMRP, SLC29A1, PPP1R9B, KANK3, ABCE1, ANXA11, GSG1, EMC8, SOX2, UBE2B, DDB2, PDE8A, ZNF839, DNAJC4,
CUX2, MARF1, GLI1, PRP4K, TMEM222, UGGT2, NFYA, TMEM102, SNORD32A, MOB1B, RIMOC1, CBX7, H3C7, GLIS3, RANGAP1, SORBS3, FOXD3, SLC35B2, ALG13, FOXM1, CIT, PCDHGA4, GSTT2, TESK2, TSC22D1,
OTX2, PLK1, IGFBP6, PPP2R3A, STPG3, KCNIP2, FBXL18, MATR3, TRNAP-UGG, TMEM39A, FKBP3, TRNAT-UGU, ZNF341, ACADVL, TRAPPC13, FTH1, HNRNPDL, DNAJA1, CAMK2N2, NUP155, IFITM1, TTC9C, TNPO2, MORC3, FBXW2,
TUSC2, ABT1, HOXD13, CENPP, LMNB2, DNAJA2, MLH3, GZF1, CNTNAP2, SMNDC1, UBC, RECQL, RPL39, MPLKIP, COPS5, STAB1, SPMAP1, MYCN, ZNF689, NUTF2, TLCD3A, EIF2AK1, RRM2, GMFB, ACSBG2,
TMEM59, PRDX6, TMC2, FBXO8, RAD23B, MAFB, HYAL2, NABP1, USP6NL, TMPO, KIAA0586, INTS5, FOXA2, RBM39, OTUD6B, WDR70, RPL13A, NICN1, PCDHGA9, CA9, ANKRD17, CDCA8, ZNF566, TTC27, NCLN,
ESR2, UBA3, STC2, TMEM59L, USP16, TTC19, NRROS, ZCWPW1, EZH2, ZMIZ1, POLR1H, NFATC3, PSMA2, YTHDF3, ABCG2, CTSS, FNTA, MIR15B, CCND3, APOC2, NETO1, GPX1, TRV-CAC5-1, PPP1R10, SCAF4,
ZNF274, SEC13, TRNAI-AAU, PTBP3, PGAP6, DPPA4, PRUNE1, SUGT1, SLC12A9, KIF18A, RUVBL1, TRAPPC1, KIF17, KPNA1, C3orf18, H2BC3, HORMAD2, SENP1, URI1, TOX4, MARCKS, RPS8, LENEP, IL17RD, SNORD35B,
ZNF580, BECN1, H1-2, TCEANC2, SARNP, PPCDC, LTAP1, POLR3GL, UBR7, TMEM167B, SLITRK5, RDM1, RFC4, PEX12, GABARAP, CUTA, RPL23A, MLH1, RAB33A, CDC50A, TLE3, CCDC171, SMARCD2, TMEM87A, LBR,
TRMT10C, CDK2AP1, SNTB2, HSPBAP1, CDK7, H2AC13, MTPN, TM9SF4, H2BC4, SLC25A40, NEK8, COMMD5, EEF1G, NUCLEOLIN, H2BC7, PLEKHO2, SNHG3, PRDM16, PCDHGA2, GTF2A1, CTDNEP1, TMEM69, H1-5, GALK1, BRIX1,
BDH2, CASP3, TXNIP, COX4I1, TMEM121B, ANAPC5, KATNBL1, H1-3, HSPD1, C5orf22, USP30, TMEM230, C3orf62, SKA3, SIM1, KCND3, SLC10A7, IMPA2, SLC44A1, ALX3, HS3ST2, METTL4, NODAL, DNTTIP1, LPCAT3,
PCDHGB1, EMX2OS, APOBEC2, ARHGAP9, SOS1, OCIAD1, NTRK2, TCAM1P, KDM5B, STAP2, NUDT9, ZNF608, XKR5, ELP1, H2AC6, NAT10, MCM7, NFE2, PRPF40A, PHKG2, CCNB2, KATNA1, SNX15, ZDHHC20, FANCD2,
ACTRT3, MDC1, PHF12, DIPK2A, CD24, DPY30, LILRB3, SERTAD3, H3C8, PTCRA, PRPF3, MYLIP, MRPL39, MAP3K10, PRIM1, SEC23A, CALM2, COX5A, SLC17A7, LOC102288414, TRIM45, H4C14, PATJ, H2BC8, TRQ-CTG3-1,
FOXB1, PCDHGA3, COA3, SSBP1, NOP56, CHAF1B, LONRF3, LBX1, TSACC, ABCB6, SRFBP1, B4GALT6, PTPN11, USP1, PEBP1, DEPDC1, ZDHHC18, METTL15, WDR13, FFAR1, ZMAT3, CDCA2, VWA5B2, CARF, MSRB1,
SMG1, MFAP1, PCDHGA6, FLII, MCL1, CHORDC1, TRK-CTT7-1, ACSL5, CENPL, NUCKS1, C1QL4, ZNF420, UNK, RAB8A, MTO1, SYCP3, MPHOSPH8, NT5C3B, VIPAS39, UHRF2, ZSCAN10, BLVRB, NUP160, NTNG1, USP4,
SNRPG, AQR, HNRNPUL2, NR1H3, KLF5, NDEL1, FAM185A, ZPBP2, G3BP2, LSM2, CTNNA3, TMEM107, LHX8, ARL5C, SYVN1, PTP4A1, DLG2, ZBTB8A, ZFP36L1, CNOT10, CAPRIN1, RLBP1, GFY, CALHM2, STRN4,
CAMSAP3, GSX1, RHOF, FANCD2OS, TIMM44, HAT1, MZF1, SYF2, MID1IP1, CCNL2, SPP1, GCNT2, SLC23A3, TFAP2C, SLC39A5, TRAF4, TNRC18, PRKAG1, CAPZA1, LLGL1, DCPH1, KCTD11, SP9, TSPAN31, ATP6V1A,
GRB7, DYNC2I2, MOAP1, SLC10A3, MRPL45, LTA4H, PCK2, SLC26A2, MOV10, PCDH10, TRDMT1, LHX5, H2AC12, VDAC1, KPNA2, MIR106B, HYAL1, H2BC1, KIF20B, PRRC2A, CCNB1, EAPP, FFAR3, SPAST, UBAC2,
AHDC1, CMSS1, RFX5, TRC-GCA7-1, MTMR12, ARIH1, COG4, CRLF1, RPL8, GAB1, PIAS4, PLXDC1, MIS18BP1, ATP13A1, MYL12B, RASSF1, MMACHC, TP53, CD22, SELENOK, PAX2, PHACTR4, MED25, IL1A, PDGFC,
SP1, CREBL2, ANAPC11, PHACTR1, GUCD1, TEX11, SGK1, EPCAM, BIRC2, GLIPR1L1, TRIM41, CENPN, GOLGA1, RBFA, RPS26, INTS15, KDELR3, PAOX, INTS3, SKIDA1, CLCC1, HNRNPA1, SIM2, LAMTOR4, RPS28,
RAB7A, SELENOT, SNN, USP28, ATAD3A, KCNK6, TRIB3, BCKDHA, LRFN5, FNBP4, ZSWIM7, ACTB, PSMA3, TRNAI-UAU, BDNF, INSM1, PPP1R35, PEX13, CDYL, UCP3, MDM4, DMRT2, NRF1, KBTBD12, PTMS,
EMX1, H2BC14, DKK1, ZCCHC8, LOC101929327, KAT6A, SSBP3, PDXDC1, MCMBP, MAT2B, NUF2, RBPJ, RNF26, MORC1, SELENBP1, ADAM12, SLC25A1, TRNAQ-UUG, RBM15, SOX12, DNAJB14, TMEM79, RPP14, SNX2, EXOSC10,
C2CD2L, NXNL1, PHYKPL, SLC30A6, NAGLU, HSPA1A, KAT7, CATSPERG, TFAP4, TRNAA-AGC, TRMT13, SSC4D, NR2E1, CHMP2A, SPTLC2, PNO1, FUBP3, CCDC14, REEP3, ACP2, ZNF428, ERAS, BARHL2, FRG1, LYRM7,
MLX, CMTM6, H3C2, CBLL1, STYK1, PFAS, RAP2A, PES1, PRIMPOL, ATF1, VPS37D, ATP5F1A, SERF2, ACSS3, NABP2, PUM3, TYW2, RPS19, SENP3, ARID5B, DHX35, SH3GL1, TRIM7, COL16A1, POLR2J,
UQCC3, BAG1, LDLRAD4, PANK2, VPS51, RNF41, PLAGL1, ELAVL1, FKRP, NCAPD2, SNRNP70, TPRN, TNKS2, USP37, CAND2, PRRC2B, TM7SF2, COPS6, HORMAD1, RPL34, PLEKHA3, AARD, ZFAND2B, ECHS1, MSX1,
TPI1, MVK, DPH7, ATF6, SMC5, HELB, H2BC11, RPL35A, KMT2A, RPLP0, PPP6R3, POLH, SOX15, ESRP2, SART3, DNAJC27, FGD1, IRF9, ERMP1, DLGAP5, RBM12B, FYRD1, KNTC1, AGER, BIN1,
ARIH2, NONO, PTPN3, SYT7, AEBP1, ABCF3, CHD4, TTR, HSPA1L, COX7A2, GEMIN4, GGCX, KCNK13, HSPE1, DUSP12, PAIP2, UTF1, DNMT3A, VPS36, TRNAS-CGA, SIX3, PRPF4, AMH, IDH3B, DGKA,
TLCD1, RTKN, SLC4A9, MRPL49, MIR335, DAPK3, CBX3, ENAH, M6PR, CMPK1, ZG16, KNDC1, ZMIZ2, GSTP1, DDX21, SMYD1, CELSR2, LCN2, MEPCE, GTPBP3, ZC3H10, MON2, MITD1, RUNDC3A, FAM76B,
FRAT1, CTXN1, FMC1, TCP1, FKBP2, IGFBP2, PSMC3IP, PODXL, POC1B, SYNGR1, PHETA2, G2E3, CCT6B, AARS1, ORAI1, SPRY2, FLOT1, CDCA3, ZNF565, ZFHX2, NUDCD2, H2AC20, E2F7, TDP1, SCAMP1,
PTCH1, PSEN1, METTL3, TNIK, ARX, OARD1, AMT, ZNF286A, UPF3B, BAZ2A, MAP4K4, PRR23A, SRSF7, DUS2, CLK4, DCTN5, RBM3, KRCC1, SF3A2, TMEM126B, EEF1A1, LMX1B, STRAP, IFT20, MRPL57,
TBC1D8, LRRC40, SRSF11, KHDRBS1, GLOD4, ZNF445, MRPL51, BCL7B, SNRPA, ARL6IP5, KDSR, XRN2, MIGA1, PCSK1N, PDCD7, RPS14, RASSF3, EIF4ENIF1, GLA, SAC3D1, DNAJB6, UBL3, AP2M1, HNRNPL, TMEM219,
PCDHGB2, TMEM203, CRK, MRPS30, DDX3Y, EXT2, INCENP, H2AC4, IGH, PTH2, ZMYM3, RFTN2, TOP3B, TRNAR-UCG, PPP1R14B, STIM1, IQCC, INTS10, VPS25, TRNAR-ACG, AGBL5, DIP2B, ACIN1, TMED10, DNAJC14,
RNF19B, SIN3A, EPOP, C1orf53, KCNRG, H2BC6, EP300, NXPE3, NEDD4, CENPU, MYO5A, ACOXL, DNAJC21, DHX9, HNF1A, ARL6IP1, H3C3, TULP3, TRNAP-CGG, TRNAG-UCC, TRNAL-UAG, RAB27A, SEZ6, APOC1, SHC1,
GTF2F2, UCP2, TMEM41B, ECE2, CCDC106, FHIP2A, FGD3, AURKB, RACGAP1, ENOPH1, NT5DC2, SERPING1, GATA3, CDK1, CLN5, RPUSD2, BCAT2, PARP1, PCDHGB6, AIF1, EPS15, HINFP, PPFIA3, TMC4, PSMA5,
UBB, SLC34A3, HOXA2, SNRNP35, MCM3, MEST, NXPH4, USP10, KLF7, TAF9, NFATC4, P3H4, SEMA6A, FLAD1, UNCX, KCNJ2, DNAH10, ERN2, CUL4B, SLC38A4, PAX6, DERA, SNORD35A, SESN3, NDE1,
EMX2, NHP2, STRA8, UBE2L6, ABCB5, TNFAIP1, MIR16-2, CNOT4, NEMF, ACTR2, COX20, FUZ, ACO2, H2BP2, TUBA1A, ALYREF, DYNC1LI1, CIP2A, NFX1, NOL11, AHSA1, MAZ, IFITM2, BORA, MTNAP1,
SCP2, EEF2, TRNAS-UGA, KLHDC4, USP33, IQCE, SECISBP2, SCAMP5, CNN2, DNAJC7, WRAP53, UBE2C, PPP1R11, PUS3, SNAPC2, ARID3B, MYO1C, PARP6, ZNF205, YAE1, MTOR, DENND2C, LRP5, TRNAR-UCU, GADD45B,
HSD17B14, TMEM177, RLIM, ARHGAP19, ZNF250, HOXD10, CDC25C, CBX4, DET1, MTERF1, STMN2, PPP1R9A, TSHZ2, PRC1, FASTKD4, CD79A, PA2G4, NUDT19, PAK4, TRIM23, CLP1, ZNF740, PYM1, VARS1, PARP9,
CEP57, DNAJB13, TRAF7, LHX1, FAM53B, ISCU, ATP6V0A2, TIMM17B, H2AC7, PYGO2, GNAS, CNTD1, TRNT1, DBF4, SLC38A2, P3H3, ACAP1, AOPEP, PIGM, S1PR4, RPL14, SPIN1, NPB, BCL6, SCARA5,
NXT1, TRIM2, NAB2, CEP68, TRIB1, PCDHGA5, RPL23, DDX24, TM9SF2, NKX2-2, SNORD82, C18ORF21, ARHGAP12, CCNB3, MBOAT7, EPHA2, HNRNPH2, PCDHGB5, CENPV, RBM27, TRNAN-GUU, ORC2, MAGOHB, RAD51B, STX5,
GPN2, KRT15, RPL37A, CDKL3, TRNAK-UUU, FGF11, KAZALD1, AP3S2, LAGE3, KDM5A, CPT1A, ADGRE5, ZNF7, H2BC17, POU4F2, PSMD12, POMT1, CDC23, NUDCD3, UNC13D, TNNC2, CCDC191, GNB3, ZNFX1, NRDC,
MIR150, TFB1M, NDUFV3, H6PD, SLC35E1, PITPNC1, MNT, TMED2, UNG, FRMD8, TENM4, NANOG, TMEM50A, SRCAP, DIXDC1, CDK19, ERI1, RPL7L1, TIMM9, EFNA3, RBMS2, VCP, ADAMTS10, ZNF346, TSEN34,
ARPC2, WNK1, PCDHGA1, DDX28, SRSF5, ZNHIT2, PHF23, MKRN1, RUNX1, ACAT1, PPP1R3F, THSD1, MAN1B1, H3C4, ODF2L, IMP3, POLN, ACAT2, LAG3, MROH7, PCDHG@, H2AC21, PRR14L, ZFP42, NFS1,
MEIG1, CD4, TROAP, MGRN1, ITGB1BP1, SKAP2, BCL2, DTWD1, RPL36A, CPSF3, CCT5, IKZF4, HSPA9, ZBED4, HNRNPAB, TWF2, RNF111, ZNF616, HES1, RAB26, RAP2B, UTP25, BUB3, EFNA5, CFAP45,
SFI1, ELOVL1, MRPL18, USP5, SLC32A1, HOXA6, LIFR, PSMB2, MLLT10, FOXP3, MOG, SEZ6L2, KDM6B, SEH1L, FLRT3, NEK11, CFAP141, ZFP28, GLMP, GPR162, PCDHGA8, RPS11, ZNF830, SSC5D, DZIP3,
IPO7, NFE2L3, SET, USP31, ZSCAN25, TMEM43, NFKBIZ, LRRC58, PAQR5, H3-3A, DHODH, INHBE, SPTBN1, TSPAN9, FGF18, MRPL41, CENPT, ACYP1, NDUFA7, TPM4, ANKRD34A, H3C6, ATPSCKMT, SNRPD3, TMEM168,
HDAC2, UBAP1, HOXA7, CABLES2, KGD4, PHC1, BLCAP, VPS29, H4C4, TGIF1, ARF6, RAD1, ZBTB11, HSPA8, KIF18B, CEP97, PSMC1, AKAP12, TAF8, RILPL1, ROMO1, CITED2, PLXNA3, IL6ST, CAAP1,
BLOC1S6, H2AC1, PRORP, ASXL1, RANBP9, PRR11, WDR47, PHF20, TRNAT-AGU, ARHGEF40, INTS4, ISG20L2, TMEM67, TMEM91, ZNF260, KCTD9, VPS33B, HERC1, KHDC3L, SMDT1, SOAT2, BNIP3L, SEMA4B, PCDHGB4, DCAF11,
LIN7B, ATP5MG, MORF4L2, MGA, QTRT2, SMC2, PANX3, AFMID, MRPL36, NDOR1, H2BC12, GATA6, SF3B1
